# connective tissue replacement involved in inflammatory response wound healing

Organism: Gallus gallus
Source: Gene Ontology annotations
Aspect: biological process
Evidence codes: IEA electronic annotation

The series of events leading to growth of connective tissue when loss of tissues that are incapable of regeneration occurs, or when fibrinous exudate cannot be adequately cleared, as part of an inflammatory response.

Genes annotated directly (1):
- HIF1A (hypoxia inducible factor 1 alpha subunit): involved in, IEA

Identifier: GO:0002248
Parent terms: is a connective tissue replacement; part of wound healing involved in inflammatory response
